Oncorhynchus masou: curated Gene Ontology annotations
Source: UniProt-GOA
Evidence codes: IDA direct assay; ISS sequence or structural similarity

ATP generation from poly-ADP-D-ribose (biological process, GO:1990966)
- parp1 (Poly [ADP-ribose] polymerase 1): involved in, ISS

DNA ADP-ribosylation (biological process, GO:0030592)
- parp1: involved in, ISS

GTP metabolic process (biological process, GO:0046039)
- opa1 (Dynamin-like GTPase OPA1, mitochondrial): involved in, ISS

calcium ion homeostasis (biological process, GO:0055074)
- gh (Somatotropin): involved in, ISS

establishment of protein localization to chromatin (biological process, GO:0071169)
- parp1: involved in, ISS

hyperosmotic salinity response (biological process, GO:0042538)
- gh: involved in, ISS

inner mitochondrial membrane organization (biological process, GO:0007007)
- opa1: involved in, ISS

magnesium ion homeostasis (biological process, GO:0010960)
- gh: involved in, ISS

membrane tubulation (biological process, GO:0097749)
- opa1: involved in, ISS

mitochondrial fusion (biological process, GO:0008053)
- opa1: involved in, ISS

mitochondrial inner membrane fusion (biological process, GO:1990627)
- opa1: involved in, ISS

negative regulation of apoptotic process (biological process, GO:0043066)
- opa1: involved in, ISS

negative regulation of innate immune response (biological process, GO:0045824)
- parp1: involved in, ISS

negative regulation of transcription by RNA polymerase II (biological process, GO:0000122)
- parp1: involved in, ISS

positive regulation of T-helper 17 cell lineage commitment (biological process, GO:2000330)
- opa1: involved in, ISS

positive regulation of double-strand break repair via homologous recombination (biological process, GO:1905168)
- parp1: involved in, ISS

positive regulation of interleukin-17 production (biological process, GO:0032740)
- opa1: involved in, ISS

positive regulation of phagocytosis (biological process, GO:0050766)
- gh: involved in, ISS

positive regulation of superoxide anion generation (biological process, GO:0032930)
- gh: involved in, ISS

protein auto-ADP-ribosylation (biological process, GO:0070213)
- parp1: involved in, ISS

protein poly-ADP-ribosylation (biological process, GO:0070212)
- parp1: involved in, ISS

proton motive force-driven ATP synthesis (biological process, GO:0015986)
- mt-atp6 (ATP synthase F(0) complex subunit a): involved in, ISS

proton transmembrane transport (biological process, GO:1902600)
- mt-atp6: involved in, ISS

regulation of immunoglobulin production (biological process, GO:0002637)
- gh: involved in, ISS

replication fork reversal (biological process, GO:0071932)
- parp1: involved in, ISS

response to estradiol (biological process, GO:0032355)
- Q5YFR8 (Estrogen receptor): involved in, ISS

single strand break repair (biological process, GO:0000012)
- parp1: involved in, ISS

sodium ion homeostasis (biological process, GO:0055078)
- gh: involved in, ISS

visual perception (biological process, GO:0007601)
- opa1: involved in, ISS

GTPase activity (molecular function, GO:0003924)
- opa1: enables, ISS; enables, IDA PMID:9708909

GTPase-dependent fusogenic activity (molecular function, GO:0140523)
- opa1: enables, ISS

NAD+ poly-ADP-ribosyltransferase activity (molecular function, GO:0003950)
- parp1: enables, ISS

NAD+-protein mono-ADP-ribosyltransferase activity (molecular function, GO:1990404)
- parp1: enables, ISS

NAD+-protein-aspartate ADP-ribosyltransferase activity (molecular function, GO:0140806)
- parp1: enables, ISS

NAD+-protein-glutamate ADP-ribosyltransferase activity (molecular function, GO:0140807)
- parp1: enables, ISS

NAD+-protein-histidine ADP-ribosyltransferase activity (molecular function, GO:0140815)
- parp1: enables, ISS

NAD+-protein-serine ADP-ribosyltransferase activity (molecular function, GO:0140805)
- parp1: enables, ISS

NAD+-protein-tyrosine ADP-ribosyltransferase activity (molecular function, GO:0140808)
- parp1: enables, ISS

NADH dehydrogenase (ubiquinone) activity (molecular function, GO:0008137)
- MT-ND4L (NADH-ubiquinone oxidoreductase chain 4L): enables, ISS

cardiolipin binding (molecular function, GO:1901612)
- opa1: enables, ISS

cytochrome-c oxidase activity (molecular function, GO:0004129)
- mt-co3 (Cytochrome c oxidase subunit 3): enables, ISS

damaged DNA binding (molecular function, GO:0003684)
- parp1: enables, ISS

estradiol binding (molecular function, GO:1903924)
- Q5YFR8: enables, ISS

membrane bending activity (molecular function, GO:0180020)
- opa1: enables, ISS

nuclear estrogen receptor activity (molecular function, GO:0030284)
- Q5YFR8: enables, ISS

nucleosome binding (molecular function, GO:0031491)
- parp1: enables, ISS

phosphatidic acid binding (molecular function, GO:0070300)
- opa1: enables, ISS

protein homodimerization activity (molecular function, GO:0042803)
- parp1: enables, ISS

proton channel activity (molecular function, GO:0015252)
- mt-atp6: enables, ISS

single-strand break-containing DNA binding (molecular function, GO:1990165)
- parp1: enables, ISS

zinc ion binding (molecular function, GO:0008270)
- parp1: enables, ISS

chromatin (cellular component, GO:0000785)
- parp1: located in, ISS

chromosome (cellular component, GO:0005694)
- parp1: located in, ISS

cytosol (cellular component, GO:0005829)
- parp1: is active in, ISS

dendrite (cellular component, GO:0030425)
- opa1: located in, ISS

extracellular region (cellular component, GO:0005576)
- gnrh3 (Progonadoliberin-3): located in, ISS

mitochondrial crista (cellular component, GO:0030061)
- opa1: located in, ISS

mitochondrial inner membrane (cellular component, GO:0005743)
- opa1: located in, ISS
- mt-co3: located in, ISS

mitochondrial intermembrane space (cellular component, GO:0005758)
- opa1: located in, ISS

mitochondrial outer membrane (cellular component, GO:0005741)
- opa1: located in, ISS

nuclear replication fork (cellular component, GO:0043596)
- parp1: is active in, ISS

nucleus (cellular component, GO:0005634)
- parp1: located in, ISS
- Q5YFR8: located in, ISS (part of liver)

proton-transporting ATP synthase complex (cellular component, GO:0045259)
- mt-atp6: part of, ISS

respiratory chain complex I (cellular component, GO:0045271)
- MT-ND4L: part of, ISS

respiratory chain complex IV (cellular component, GO:0045277)
- mt-co3: part of, ISS

site of double-strand break (cellular component, GO:0035861)
- parp1: is active in, ISS
